Gene list: CSNK2B
Organism: Homo sapiens
Source: Harmonizome dataset MSigDB Cancer Gene Co-expression Modules
Set type: co-expressed gene
Association: gene-gene associations by co-expression of genes across collections of microarray samples
Measurement: gene expression by microarray or RNA-seq
casein kinase 2, beta polypeptide. This gene encodes the beta subunit of casein kinase II, a ubiquitous protein kinase which regulates metabolic pathways, signal transduction, transcription, translation, and replication. The enzyme is composed of three subunits, alpha, alpha prime and beta, which form a tetrameric holoenzyme. The alpha and alpha prime subunits are catalytic, while the beta subunit serves regulatory functions. The enzyme localizes to the endoplasmic reticulum and the Golgi apparatus. Two transcript variants encoding different isoforms have been found for this gene. [provided by RefSeq, Sep 2013] (NCBI Entrez Gene Database, 1460)
Link: http://www.broadinstitute.org/gsea/msigdb/cards/MORF_CSNK2B

Genes (361):
TMBIM6, ILF3, ACLY, DCTN2, UBAP2L, RER1, RPSA, RAD21, CTBP1, NRDC, TUFM, HDDC2, POLG, NDUFAB1, RAD23B, ILF2, FAM120A, SF1, RPS5, CSNK2B, POLR2G, RPS8, LYPLA1, AP3S1, HNRNPA3,
HNRNPA1, TRAPPC3, SUMO2, ATP5F1D, FEN1, EIF4B, MAP2K2, CDK4, SUMO1, NDUFS8, RPL32, SF3A1, ZNHIT3, NARS1, NUCLEOLIN, HMGN1, NPM1, SLC1A5, DHCR7, COX6C, EIF3K, COX6A1, PSMB2, TMED9, NDUFS3,
PFN1, RAC1, CDC123, PCNA, DRG1, RBM14, MAEA, HSPA9, GNG5, ATP5PB, VPS52, HADHB, HAX1, GGCT, JTB, RPL18, ANP32B, DDX19B, QARS, PSMD8, GPI, PSME1, HSP90AA1, ATP5PD, BUB3,
MDH1, PRMT1, SMG7, SRSF4, XPO7, KPNA2, NDUFS5, TUG1, COPS5, CCT3, COX6B1, VDAC1, HNRNPUL1, HDAC1, MRPS18B, EIF4E2, UQCRC1, NASP, MFAP1, ATP5MF, NHP2, DGUOK, DARS1, RARS1, SMARCD2,
MRPL9, PSMB7, APEX1, PPP1CC, HSPD1, KARS1, YWHAQ, ACTG1, MBTPS1, ARHGDIA, IMPDH1, RPL27, SLC25A6, RPL11, PUF60, VDAC2, VPS26A, SLC3A2, PDCD6, YWHAE, TAF11, CLTA, SYPL1, TARDBP, KIF2A,
PRDX3, CDC23, ARF3, IFRD1, NDUFB3, CCT2, DYNLL1, EI24, RPL14, LSM3, SNRPA, PSMD9, EEF2, RPL17, TECR, SRSF9, EIF4G1, PTPN11, EMD, HNRNPA2B1, PSMC3, CBX3, UBA2, ATIC, UBB,
BCAP31, TBCB, CHERP, DDOST, CYCS, XRCC6, RACK1, DDX1, YBX1, U2AF1, PPP2R1A, LSM4, UQCRC2, AKR7A2, GPX4, ANAPC5, ACP1, GANAB, DAP3, CFL1, RFC2, RHEB, DEK, GMPS, NDUFS2,
ATP5PO, PSMB1, NACA, LSS, PDHB, SDHA, NONO, RALY, URM1, POLR2K, LSM2, NDUFS1, FBL, BZW1, TRIM28, SRP9, UQCRB, ATXN10, ATP5F1A, HNRNPAB, CLPP, PHB2, RPL23, RBMX, PARK7,
SLC4A2, COX4I1, GLB1, BAG6, COPE, IK, PPIA, FIBP, COX5A, RPS7, NSDHL, SET, ATP5MC1, DAP, SNRPE, MCM7, HUWE1, GPN1, HNRNPU, HCCS, HADHA, PRPS2, PSMD11, NDUFS4, ACOT13,
EIF3C, AP2M1, RPL29, RPL7, GPS2, LAGE3, CANX, NDUFA12, IDH3G, EIF3I, MTDH, SEC13, DDX39A, COMMD4, RUVBL2, CAP1, UQCRH, C1QBP, ERP29, HNRNPC, SLC25A3, TBL3, ATP6AP1, SEM1, G3BP2,
EEF1G, SNRNP200, PTOV1, KDELR1, NDUFV1, PSMA1, HAT1, SCAMP3, ESPL1, AP2S1, RAD23A, DOCK3, HNRNPD, PRRC2C, PTGES3, RAN, ACOT7, SSBP1, ALG8, SNRPG, SNRPA1, TCEA1, ATP5F1C, DHX16, AP3D1,
SRSF3, RPL6, SRSF1, CALM3, NDUFC1, FUS, RHOA, LARP1, GLO1, AFG3L2, PCLAF, H2AZ1, HNRNPL, ATP1B3, VBP1, PCBP2, RPS16, YWHAB, CYC1, PDAP1, NDUFV2, UBE2L3, SF3B2, COA1, ATP5MC3,
UQCRFS1, EIF3F, ATP5F1B, RNPEP, CCT5, YWHAZ, TUBB2A, KHDRBS1, CTDNEP1, SDHB, ERH, RAF1, SF3A2, SNX3, DDX49, CLIC1, GNB2, PWP1, HSP90AB1, GNB1, DHPS, PCBP1, EIF2B4, RPL3, EIF4H,
RPL21, HDGF, POLR2I, H2AZ2, COX5B, CHD4, PPP1R7, SNRPD3, SKP1, PSMB4, SOD1, PTMA, BUD31, PPM1G, RPL19, RBBP4, UBA1, EEF1E1, EIF3B, CCT7, RPL4, TMEM147, NAA10, PPP1CA, HNRNPM,
SEC24C, BANF1, STARD7, PRPF31, LMNB2, MPV17, SNRPD2, ATP5PF, CS, ELOC, EIF4A1
